CAMLG
Homo sapiens, Harmonizome dataset Pathway Commons Protein-Protein Interactions

calcium modulating ligand. The immunosuppressant drug cyclosporin A blocks a calcium-dependent signal from the T-cell receptor (TCR) that normally leads to T-cell activation. When bound to cyclophilin B, cyclosporin A binds and inactivates the key signaling intermediate calcineurin. The protein encoded by this gene functions similarly to cyclosporin A, binding to cyclophilin B and acting downstream of the TCR and upstream of calcineurin by causing an influx of calcium. This integral membrane protein appears to be a new participant in the calcium signal transduction pathway, implicating cyclophilin B in calcium signaling, even in the absence of cyclosporin. [provided by RefSeq, Jul 2008] (NCBI Entrez Gene Database, 819)

Link: http://www.ncbi.nlm.nih.gov/gene/819
Set type: interacting protein
Association: protein-protein associations from low-throughput or high-throughput protein-protein interaction data
Measurement: association by data aggregation

Genes (13):
EGFR, IER3, LCK, MYD88, PKHD1, PPIB, RNF122, TMUB1, TNFRSF13B, TRAF2, TRAF5, TRAF6, UBC
